germ-line cyst formation (GO:0048134)
Drosophila melanogaster, FlyEnrichr library GO Biological Process GeneRIF

Set type: genes linked to the term through PubMed papers that mention both

Genes (16):
Acf, Act5C, AMPKalpha, aub, bb8, bel, Cds, DCTN2-p50, Diap1, eyg, Madm, Orco, piwi, Rbfox1, Socs36E, Src64B
